RAB43 (Homo sapiens): relations recorded in MSigDB transcription factor motif sets

RAB43 has its expression controlled by ETS1; ETS2; ETV7; FOXF2; FOXO4; LEF1; LMO2; PAX4; TCF3; TP53; ZEB1.